# FNDC3B

Organism: Homo sapiens
Source: miEAA, NPInter precursor

microRNAs (5):
- hsa-mir-107
- hsa-mir-196a-2
- hsa-mir-451a
- hsa-mir-6838
- hsa-mir-98
